blepharocheilodontic syndrome 2
Xenopus laevis, Alliance of Genome Resources disease annotations

A blepharocheilodontic syndrome that has material basis in heterozygous mutation in the CTNND1 gene on chromosome 11q12.

Identifier: DOID:0080346
Synonyms: BCDS2; CTNND1-related condition
Parent terms: is a blepharocheilodontic syndrome
Evidence codes: IEA electronic annotation

Associated genes (1):
- ctnnd1.L (catenin delta 1 L homeolog): implicated via orthology, IEA based on CTNND1 (Hsa)
